Disease: testicular lymphoma
Species: Rattus norvegicus
Database: Rat Genome Database disease ontology annotations
Identifier: DOID:12253
Synonyms: lymphoma of the testis; malignant lymphoma of testis
Parent terms: is a lymphoma; is a testicular cancer
Evidence codes: ISO sequence orthology

Genes annotated directly (1):
- Myd88 (MYD88, innate immune signal transduction adaptor): ISO PMID:28868954
